microRNA set: NONMMUG035078
Species: Mus musculus
Database: miEAA, NPInter mature

microRNAs (2):
- mmu-miR-5624-3p
- mmu-miR-6540-5p
